protein phosphatase 4 complex
Canis lupus familiaris, Gene Ontology annotations

A protein serine/threonine phosphatase complex formed by the catalytic subunit of protein phosphatase 4 plus one or more regulatory subunits.

Identifier: GO:0030289
Parent terms: is a protein serine/threonine phosphatase complex
Aspect: cellular component
Evidence codes: IBA biological aspect of ancestor; IEA electronic annotation

Genes annotated directly (6):
- PPP4R1 (protein phosphatase 4 regulatory subunit 1): part of, IEA
- PPP4R3A (protein phosphatase 4 regulatory subunit 3A): part of, IBA; IEA
- PPP4R2 (protein phosphatase 4 regulatory subunit 2): part of, IEA; IBA
- LOC491791 (serine/threonine-protein phosphatase 4 regulatory subunit 3B-like): part of, IBA; IEA
- PPP4R3B (protein phosphatase 4 regulatory subunit 3B): part of, IBA; IEA
- PPP4C (protein phosphatase 4 catalytic subunit): part of, IEA
